Gene set: Visual signal transduction: Cones
Species: Homo sapiens
Database: Harmonizome dataset PID Pathways
Link: http://public.ndexbio.org/#/network/9433a84d-6196-11e5-8ac5-06603eb7f303
Set type: pathway
Association: protein-pathway associations from curated pathways
Measurement: association by literature curation

Genes (23):
ARR3, CNGA3, CNGB3, GNAT2, GNB3, GNB5, GNGT2, GRK1, GRK7, GUCA1A, GUCA1B, GUCA1C, GUCY2D, GUCY2F, LRAT, PDE6C, PDE6H, RDH12, RDH5, RGS9, RGS9BP, RPE65, SLC24A2
